Organism: Homo sapiens
Source: Harmonizome dataset HMDB Metabolites of Enzymes
Set type: metabolite
Association: protein-metabolite associations by manual literature curation
Measurement: association by literature curation

Genes (34):
- APOA1 (apolipoprotein A1)
- APOA4 (apolipoprotein A4)
- APOA5 (apolipoprotein A5)
- APOB (apolipoprotein B)
- APOC3 (apolipoprotein C3)
- APOE (apolipoprotein E)
- CD36 (CD36 molecule (CD36 blood group))
- CEL (carboxyl ester lipase)
- CES1 (carboxylesterase 1)
- CETP (cholesteryl ester transfer protein)
- CPT1A (carnitine palmitoyltransferase 1A)
- CPT1B (carnitine palmitoyltransferase 1B)
- CPT2 (carnitine palmitoyltransferase 2)
- DGAT1 (diacylglycerol O-acyltransferase 1)
- DGAT2 (diacylglycerol O-acyltransferase 2)
- LIPA (lipase A, lysosomal acid type)
- LIPC (lipase C, hepatic type)
- LIPE (lipase E, hormone sensitive type)
- LIPF (lipase F, gastric type)
- LIPG (lipase G, endothelial type)
- LPL (lipoprotein lipase)
- MGLL (monoglyceride lipase)
- MOGAT1 (monoacylglycerol O-acyltransferase 1)
- MOGAT2 (monoacylglycerol O-acyltransferase 2)
- MOGAT3 (monoacylglycerol O-acyltransferase 3)
- MTTP (microsomal triglyceride transfer protein)
- P4HB (prolyl 4-hydroxylase subunit beta)
- PLB1 (phospholipase B1)
- PNLIP (pancreatic lipase)
- PNLIPRP1 (pancreatic lipase related protein 1)
- PNLIPRP2 (pancreatic lipase related protein 2 (gene/pseudogene))
- PNPLA3 (patatin like domain 3, 1-acylglycerol-3-phosphate O-acyltransferase)
- PNPLA4 (patatin like domain 4, phospholipase and triacylglycerol lipase)
- SLC27A1 (solute carrier family 27 member 1)

Set: TG(18:3(6Z,9Z,12Z)/22:0/20:3n6)
Link: http://www.hmdb.ca/metabolites/HMDB52917
